Factor: H2KYD3
Species: Caenorhabditis elegans
Database: GTRD 18.06
Method: at least one ChIP-seq meta-cluster of the factor in the promoter, -1000 to +100 bp from the transcription start site

Bound genes (5):
- F44E5.4 (Heat shock protein 70)
- F44E5.5 (Heat shock protein 70)
- kel-3 (BTB domain-containing protein)
- pck-2 (Phosphoenolpyruvate carboxykinase)
- rpl-3 (Large ribosomal subunit protein uL3)
